microRNA set: body fluid secretion (GO:0007589)
Species: Mus musculus
Database: miEAA, GO Annotations indirect mature

microRNAs (4):
mmu-miR-34b-5p mmu-miR-15a-5p mmu-miR-149-5p mmu-miR-105
